# Clozapine

Organism: Homo sapiens
Source: Enrichr library PhenGenI Association 2021
Set type: genes mapped to variants associated with a trait
Resource: https://www.ncbi.nlm.nih.gov/gap/phegeni

Genes (106):
- ACKR2 (atypical chemokine receptor 2)
- ADAMTS9-AS2 (ADAMTS9 antisense RNA 2)
- ADGRL2 (adhesion G protein-coupled receptor L2)
- AGER (advanced glycosylation end-product specific receptor)
- AQP8 (aquaporin 8)
- ARL2BPP7 (ARF like GTPase 2 binding protein pseudogene 7)
- B4GALT4 (beta-1,4-galactosyltransferase 4)
- BUD13 (BUD13 spliceosome associated protein)
- C7 (complement C7)
- CACNB2 (calcium voltage-gated channel auxiliary subunit beta 2)
- CCL1 (C-C motif chemokine ligand 1)
- CDH13 (cadherin 13)
- CDH9 (cadherin 9)
- CDK15 (cyclin dependent kinase 15)
- CHI3L1 (chitinase 3 like 1)
- CHIT1 (chitinase 1)
- CHST15 (carbohydrate sulfotransferase 15)
- CLDN23 (claudin 23)
- COL24A1 (collagen type XXIV alpha 1 chain)
- CTNNA2 (catenin alpha 2)
- DDX10P1 (DEAD-box helicase 10 pseudogene 1)
- DLGAP2 (DLG associated protein 2)
- DYNLL1P7 (dynein light chain LC8-type 1 pseudogene 7)
- ELAC2 (elaC ribonuclease Z 2)
- ENSAP2 (endosulfine alpha pseudogene 2)
- FAM171A1 (family with sequence similarity 171 member A1)
- FARP1 (FERM, ARH/RhoGEF and pleckstrin domain protein 1)
- FGF20 (fibroblast growth factor 20)
- FUNDC2P2 (FUN14 domain containing 2 pseudogene 2)
- FZD7 (frizzled class receptor 7)
- GRM7 (glutamate metabotropic receptor 7)
- GSAP (gamma-secretase activating protein)
- HLA-B (major histocompatibility complex, class I, B)
- HMCN1 (hemicentin 1)
- HS3ST3A1 (heparan sulfate-glucosamine 3-sulfotransferase 3A1)
- INTS7 (integrator complex subunit 7)
- JPH2 (junctophilin 2)
- KANSL2 (KAT8 regulatory NSL complex subunit 2)
- KIRREL3 (kirre like nephrin family adhesion molecule 3)
- KITLG (KIT ligand)
- LCMT1 (leucine carboxyl methyltransferase 1)
- LEKR1 (leucine, glutamate and lysine rich 1)
- LILRB4 (leukocyte immunoglobulin like receptor B4)
- LINC00507 (long independently transcribed non-coding RNA 507)
- LINC00587 (long independently transcribed non-coding RNA 587)
- LINC00709 (long independently transcribed non-coding RNA 709)
- LINC00845 (long independently transcribed non-coding RNA 845)
- LINC01247 (long independently transcribed non-coding RNA 1247)
- LOC101927123
- LOC101927630
- LOC101928842 (uncharacterized LOC101928842)
- LPGAT1 (lysophosphatidylglycerol acyltransferase 1)
- LRRC7 (leucine rich repeat containing 7)
- LSM3P2 (LSM3 pseudogene 2)
- MDFIC (MyoD family inhibitor domain containing)
- MIR3167 (microRNA 3167)
- MIR4419B
- MIR492 (microRNA 492)
- MIR6891 (microRNA 6891)
- MMD (monocyte to macrophage differentiation associated)
- MRPL49P2 (mitochondrial ribosomal protein L49 pseudogene 2)
- MSNP1 (moesin pseudogene 1)
- NFASC (neurofascin)
- NFIA (nuclear factor I A)
- NMNAT2 (nicotinamide nucleotide adenylyltransferase 2)
- OAT (ornithine aminotransferase)
- ODF2L (outer dense fiber of sperm tails 2 like)
- PA2G4P5 (proliferation-associated 2G4 pseudogene 5)
- PBX2 (PBX homeobox 2)
- PCMTD2 (protein-L-isoaspartate (D-aspartate) O-methyltransferase domain containing 2)
- PGBD4P8 (piggyBac transposable element derived 4 pseudogene 8)
- PPARD (peroxisome proliferator activated receptor delta)
- PPIAP30 (peptidylprolyl isomerase A pseudogene 30)
- PRAG1 (PEAK1 related, kinase-activating pseudokinase 1)
- PRG4 (proteoglycan 4)
- PRKAR2B (protein kinase cAMP-dependent type II regulatory subunit beta)
- RAD23A (RAD23 nucleotide excision repair protein A)
- REG3A (regenerating family member 3 alpha)
- RNA5SP299 (RNA, 5S ribosomal pseudogene 299)
- RNA5SP309 (RNA, 5S ribosomal pseudogene 309)
- RNU6-67P (RNA, U6 small nuclear 67, pseudogene)
- RNU7-51P (RNA, U7 small nuclear 51 pseudogene)
- RPL15P15 (ribosomal protein L15 pseudogene 15)
- RPS26P7 (ribosomal protein S26 pseudogene 7)
- SCN8A (sodium voltage-gated channel alpha subunit 8)
- SHANK1 (SH3 and multiple ankyrin repeat domains 1)
- SILC1 (sciatic injury induced lincRNA upregulator of SOX11)
- SLC39A12 (solute carrier family 39 member 12)
- SLCO1B3 (solute carrier organic anion transporter family member 1B3)
- SLCO1B7 (solute carrier organic anion transporter family member 1B7 (putative))
- SLITRK1 (SLIT and NTRK like family member 1)
- SOCS5P1 (suppressor of cytokine signaling 5 pseudogene 1)
- SOCS5P5 (suppressor of cytokine signaling 5 pseudogene 5)
- ST6GALNAC2P1 (ST6 N-acetylgalactosaminide alpha-2,6-sialyltransferase 2 pseudogene 1)
- TAL1 (TAL bHLH transcription factor 1, erythroid differentiation factor)
- TEX9 (testis expressed 9)
- TMEM100 (transmembrane protein 100)
- TMEM132E-DT (TMEM132E divergent transcript)
- TMEM26 (transmembrane protein 26)
- TMTC3 (transmembrane O-mannosyltransferase targeting cadherins 3)
- TOX (thymocyte selection associated high mobility group box)
- TXNP2 (thioredoxin pseudogene 2)
- VN1R105P (vomeronasal 1 receptor 105 pseudogene)
- VPS54 (VPS54 subunit of GARP complex)
- WWOX (WW domain containing oxidoreductase)
- XRCC4 (X-ray repair cross complementing 4)
